Disease: pseudo-TORCH syndrome
Species: Homo sapiens
Database: GenCC gene-disease validity submissions
Identifier: MONDO:0009626

Genes (1):
- OCLN (occludin): supportive (autosomal recessive, Orphanet) PMID:20727516
